mitotic spindle assembly checkpoint signaling (GO:0007094)
Homo sapiens, miEAA, GO Annotations indirect mature

microRNAs (597):
hsa-miR-135b-5p, hsa-miR-100-5p, hsa-miR-548f-3p, hsa-miR-4329, hsa-miR-496, hsa-miR-4524b-3p, hsa-miR-20a-5p, hsa-miR-548e-3p, hsa-miR-181b-5p, hsa-miR-3156-3p, hsa-miR-615-3p, hsa-miR-4774-5p, hsa-miR-129-1-3p, hsa-miR-3665, hsa-miR-1229-3p, hsa-miR-365a-3p, hsa-miR-6825-5p, hsa-miR-656-3p, hsa-miR-5584-3p, hsa-miR-377-3p, hsa-miR-6792-3p, hsa-miR-6516-3p, hsa-miR-6828-5p, hsa-miR-6784-3p, hsa-miR-873-3p,
hsa-miR-6884-5p, hsa-miR-101-5p, hsa-miR-6511a-3p, hsa-miR-4713-3p, hsa-miR-371b-5p, hsa-miR-4762-5p, hsa-miR-8061, hsa-miR-186-5p, hsa-miR-557, hsa-miR-766-5p, hsa-miR-365b-3p, hsa-miR-340-3p, hsa-miR-3616-3p, hsa-miR-5696, hsa-miR-548j-5p, hsa-miR-1323, hsa-miR-548av-5p, hsa-miR-5088-3p, hsa-miR-3978, hsa-miR-4487, hsa-miR-4769-5p, hsa-miR-7151-3p, hsa-let-7f-5p, hsa-miR-92b-3p, hsa-miR-6736-3p,
hsa-miR-3163, hsa-miR-4500, hsa-miR-3187-3p, hsa-miR-421, hsa-miR-6847-3p, hsa-miR-150-5p, hsa-miR-30e-5p, hsa-miR-3977, hsa-miR-6783-3p, hsa-miR-28-5p, hsa-miR-1322, hsa-miR-4282, hsa-miR-769-3p, hsa-miR-6840-3p, hsa-miR-5571-5p, hsa-miR-548y, hsa-miR-6802-5p, hsa-miR-302f, hsa-miR-30c-1-3p, hsa-miR-548ac, hsa-miR-6771-5p, hsa-miR-505-5p, hsa-miR-18b-5p, hsa-miR-548t-3p, hsa-miR-3914,
hsa-miR-124-3p, hsa-miR-548aq-3p, hsa-miR-3144-3p, hsa-miR-548j-3p, hsa-miR-4779, hsa-miR-1225-3p, hsa-miR-3919, hsa-miR-1306-5p, hsa-let-7d-5p, hsa-miR-574-5p, hsa-miR-4784, hsa-miR-3662, hsa-miR-22-3p, hsa-miR-4433a-3p, hsa-miR-6833-3p, hsa-miR-4735-3p, hsa-miR-369-3p, hsa-miR-548aj-3p, hsa-miR-1255a, hsa-miR-4287, hsa-miR-877-5p, hsa-miR-337-3p, hsa-miR-612, hsa-miR-7706, hsa-miR-8053,
hsa-miR-3910, hsa-miR-519d-5p, hsa-miR-7106-5p, hsa-miR-6727-3p, hsa-miR-6514-3p, hsa-miR-145-3p, hsa-miR-1343-3p, hsa-miR-548l, hsa-miR-455-3p, hsa-miR-3940-3p, hsa-miR-885-5p, hsa-miR-4722-3p, hsa-miR-6795-5p, hsa-miR-4772-3p, hsa-miR-3929, hsa-miR-548au-5p, hsa-miR-5196-5p, hsa-miR-370-5p, hsa-miR-4288, hsa-miR-29b-2-5p, hsa-miR-6071, hsa-miR-3160-3p, hsa-miR-4786-5p, hsa-miR-4760-5p, hsa-miR-4771,
hsa-miR-4267, hsa-miR-3685, hsa-miR-371a-5p, hsa-miR-605-5p, hsa-miR-6759-3p, hsa-miR-657, hsa-miR-548az-5p, hsa-miR-373-3p, hsa-miR-1224-3p, hsa-miR-376c-3p, hsa-miR-30c-2-3p, hsa-miR-548o-3p, hsa-miR-527, hsa-miR-548ad-5p, hsa-miR-33a-3p, hsa-miR-548a-5p, hsa-miR-6499-3p, hsa-miR-1260a, hsa-miR-2053, hsa-miR-4714-3p, hsa-miR-623, hsa-miR-1206, hsa-miR-4683, hsa-miR-3185, hsa-miR-215-3p,
hsa-miR-548ah-3p, hsa-miR-548bb-5p, hsa-miR-8070, hsa-miR-664b-3p, hsa-miR-891b, hsa-miR-558, hsa-miR-3926, hsa-miR-454-5p, hsa-miR-6808-5p, hsa-miR-6511a-5p, hsa-miR-548ak, hsa-miR-5680, hsa-miR-3714, hsa-miR-4284, hsa-miR-1285-3p, hsa-miR-548ae-3p, hsa-miR-942-3p, hsa-miR-19b-3p, hsa-miR-548am-5p, hsa-miR-6866-3p, hsa-miR-5586-3p, hsa-miR-4302, hsa-miR-4768-5p, hsa-miR-142-3p, hsa-miR-7155-3p,
hsa-miR-196a-5p, hsa-miR-98-5p, hsa-miR-4760-3p, hsa-miR-5699-3p, hsa-miR-4648, hsa-miR-7109-5p, hsa-miR-6512-3p, hsa-miR-21-5p, hsa-miR-221-3p, hsa-miR-548d-3p, hsa-miR-376a-5p, hsa-miR-638, hsa-let-7a-5p, hsa-miR-6516-5p, hsa-miR-633, hsa-miR-3120-3p, hsa-miR-570-3p, hsa-miR-216b-5p, hsa-miR-222-3p, hsa-miR-513c-3p, hsa-miR-6858-5p, hsa-miR-1273h-3p, hsa-miR-6717-5p, hsa-miR-4689, hsa-miR-187-3p,
hsa-miR-188-5p, hsa-miR-6875-3p, hsa-miR-1233-5p, hsa-miR-183-5p, hsa-miR-148a-3p, hsa-miR-6886-3p, hsa-miR-5189-5p, hsa-miR-940, hsa-miR-1233-3p, hsa-miR-7160-5p, hsa-miR-4649-3p, hsa-miR-211-5p, hsa-miR-663a, hsa-miR-18a-3p, hsa-miR-1304-3p, hsa-miR-3680-3p, hsa-miR-5692b, hsa-miR-1297, hsa-miR-3612, hsa-miR-188-3p, hsa-miR-6809-3p, hsa-miR-4778-3p, hsa-miR-8065, hsa-miR-1226-3p, hsa-miR-25-5p,
hsa-miR-210-3p, hsa-miR-548h-5p, hsa-miR-579-3p, hsa-miR-4685-3p, hsa-miR-548m, hsa-miR-544a, hsa-miR-30a-5p, hsa-miR-1307-3p, hsa-miR-1301-3p, hsa-miR-6500-3p, hsa-miR-6873-3p, hsa-miR-30e-3p, hsa-miR-670-3p, hsa-miR-548k, hsa-miR-4654, hsa-miR-204-5p, hsa-miR-223-3p, hsa-miR-661, hsa-miR-548am-3p, hsa-miR-668-3p, hsa-miR-3120-5p, hsa-miR-181c-5p, hsa-miR-5189-3p, hsa-miR-548b-3p, hsa-miR-551b-5p,
hsa-miR-484, hsa-miR-8085, hsa-miR-6862-3p, hsa-miR-548c-3p, hsa-miR-335-3p, hsa-miR-5690, hsa-miR-1910-3p, hsa-miR-3664-3p, hsa-miR-6814-5p, hsa-miR-6768-5p, hsa-miR-27a-3p, hsa-miR-3121-3p, hsa-miR-7114-5p, hsa-miR-4790-3p, hsa-miR-548ab, hsa-miR-450b-3p, hsa-miR-4800-5p, hsa-miR-6870-5p, hsa-miR-106a-3p, hsa-let-7b-5p, hsa-miR-6883-3p, hsa-miR-328-5p, hsa-miR-4524a-3p, hsa-miR-587, hsa-miR-4708-3p,
hsa-miR-192-5p, hsa-miR-3678-3p, hsa-miR-759, hsa-miR-34a-5p, hsa-miR-6746-5p, hsa-miR-135b-3p, hsa-miR-873-5p, hsa-miR-6878-5p, hsa-miR-520d-5p, hsa-miR-4326, hsa-miR-3187-5p, hsa-miR-1207-3p, hsa-miR-4511, hsa-miR-3671, hsa-miR-5006-3p, hsa-miR-8084, hsa-miR-6729-5p, hsa-miR-559, hsa-miR-6791-5p, hsa-miR-1179, hsa-miR-4672, hsa-miR-665, hsa-miR-376a-3p, hsa-miR-4307, hsa-miR-548an,
hsa-miR-6800-5p, hsa-miR-548h-3p, hsa-miR-361-5p, hsa-miR-650, hsa-miR-6771-3p, hsa-miR-6864-3p, hsa-miR-4438, hsa-miR-4677-3p, hsa-miR-6515-3p, hsa-miR-3136-3p, hsa-miR-375-3p, hsa-miR-658, hsa-miR-4695-5p, hsa-miR-4252, hsa-miR-93-5p, hsa-miR-450b-5p, hsa-miR-376b-3p, hsa-miR-6748-3p, hsa-miR-34c-3p, hsa-miR-4747-5p, hsa-miR-92a-3p, hsa-miR-4786-3p, hsa-miR-4638-5p, hsa-miR-3675-3p, hsa-miR-219a-1-3p,
hsa-miR-6860, hsa-miR-3941, hsa-miR-144-3p, hsa-miR-548aa, hsa-miR-6888-5p, hsa-miR-3670, hsa-miR-595, hsa-miR-214-5p, hsa-miR-148a-5p, hsa-miR-653-3p, hsa-miR-3650, hsa-miR-503-3p, hsa-miR-4735-5p, hsa-miR-23b-3p, hsa-miR-378g, hsa-miR-4486, hsa-miR-3133, hsa-miR-340-5p, hsa-miR-5692a, hsa-miR-548ar-3p, hsa-miR-3606-3p, hsa-miR-205-5p, hsa-miR-203a-3p, hsa-miR-24-2-5p, hsa-miR-507,
hsa-miR-4443, hsa-miR-298, hsa-miR-4660, hsa-miR-215-5p, hsa-miR-6871-5p, hsa-miR-548ap-5p, hsa-miR-141-5p, hsa-miR-548d-5p, hsa-miR-30a-3p, hsa-miR-577, hsa-miR-122-5p, hsa-let-7g-5p, hsa-miR-5007-3p, hsa-miR-1202, hsa-miR-6734-3p, hsa-miR-6082, hsa-miR-3686, hsa-miR-1303, hsa-miR-3663-3p, hsa-miR-155-5p, hsa-miR-3674, hsa-miR-8083, hsa-miR-192-3p, hsa-miR-627-3p, hsa-miR-7156-3p,
hsa-miR-4458, hsa-miR-30c-5p, hsa-miR-6815-5p, hsa-miR-548ae-5p, hsa-miR-6827-5p, hsa-miR-571, hsa-miR-590-3p, hsa-miR-513a-3p, hsa-miR-6876-5p, hsa-miR-18a-5p, hsa-miR-3972, hsa-miR-135a-5p, hsa-miR-6721-5p, hsa-miR-6885-5p, hsa-miR-4261, hsa-miR-4476, hsa-miR-374a-5p, hsa-miR-3194-5p, hsa-miR-432-5p, hsa-miR-6715a-3p, hsa-miR-874-3p, hsa-miR-4668-3p, hsa-miR-711, hsa-miR-6827-3p, hsa-miR-497-3p,
hsa-miR-548aq-5p, hsa-miR-4262, hsa-miR-6865-5p, hsa-miR-4738-3p, hsa-miR-193a-3p, hsa-miR-5692c, hsa-miR-1279, hsa-miR-27b-3p, hsa-miR-5588-3p, hsa-miR-6861-3p, hsa-miR-149-5p, hsa-miR-4318, hsa-miR-4684-5p, hsa-miR-331-3p, hsa-miR-3138, hsa-miR-874-5p, hsa-miR-3156-5p, hsa-miR-30b-5p, hsa-miR-1827, hsa-miR-548av-3p, hsa-miR-6788-5p, hsa-miR-202-5p, hsa-miR-3159, hsa-miR-4723-5p, hsa-miR-374b-5p,
hsa-miR-6720-5p, hsa-miR-5582-5p, hsa-miR-338-3p, hsa-miR-518a-5p, hsa-miR-224-5p, hsa-miR-6888-3p, hsa-miR-616-5p, hsa-miR-3124-3p, hsa-miR-4529-5p, hsa-miR-4722-5p, hsa-miR-1251-3p, hsa-miR-93-3p, hsa-miR-548z, hsa-miR-6861-5p, hsa-let-7c-5p, hsa-miR-186-3p, hsa-miR-1236-3p, hsa-miR-593-5p, hsa-miR-193b-3p, hsa-miR-106b-5p, hsa-miR-4454, hsa-miR-4755-5p, hsa-miR-1245a, hsa-miR-323b-3p, hsa-miR-1255b-2-3p,
hsa-miR-30d-3p, hsa-miR-659-5p, hsa-miR-3190-5p, hsa-let-7i-5p, hsa-miR-24-1-5p, hsa-miR-205-3p, hsa-miR-202-3p, hsa-miR-4742-3p, hsa-miR-6849-3p, hsa-miR-6867-5p, hsa-miR-6832-3p, hsa-miR-26b-5p, hsa-miR-539-5p, hsa-miR-632, hsa-miR-5589-5p, hsa-miR-548az-3p, hsa-miR-644a, hsa-miR-4679, hsa-miR-1255b-5p, hsa-miR-6828-3p, hsa-miR-4477b, hsa-miR-4292, hsa-miR-6507-3p, hsa-miR-548ap-3p, hsa-miR-7111-5p,
hsa-miR-1-3p, hsa-miR-129-2-3p, hsa-miR-4455, hsa-miR-5582-3p, hsa-miR-572, hsa-miR-6515-5p, hsa-miR-1180-3p, hsa-miR-3150b-3p, hsa-miR-140-3p, hsa-miR-485-5p, hsa-miR-492, hsa-miR-3664-5p, hsa-miR-409-3p, hsa-miR-4314, hsa-miR-6741-3p, hsa-miR-6887-5p, hsa-miR-4649-5p, hsa-miR-10b-3p, hsa-miR-384, hsa-miR-548x-3p, hsa-miR-218-5p, hsa-miR-6738-3p, hsa-miR-302b-5p, hsa-miR-7162-3p, hsa-miR-127-3p,
hsa-miR-3145-5p, hsa-miR-4756-3p, hsa-miR-452-3p, hsa-miR-548ay-5p, hsa-miR-6511b-3p, hsa-miR-16-5p, hsa-miR-8081, hsa-miR-3121-5p, hsa-miR-4691-5p, hsa-miR-3074-5p, hsa-miR-1304-5p, hsa-miR-4537, hsa-miR-4768-3p, hsa-miR-4421, hsa-miR-548a-3p, hsa-miR-302d-5p, hsa-miR-944, hsa-miR-548c-5p, hsa-miR-543, hsa-miR-181a-5p, hsa-miR-548i, hsa-miR-450a-1-3p, hsa-miR-8068, hsa-miR-196b-5p, hsa-miR-8071,
hsa-miR-509-3-5p, hsa-miR-125b-5p, hsa-miR-4478, hsa-miR-5583-3p, hsa-miR-6504-3p, hsa-miR-1247-3p, hsa-miR-2276-3p, hsa-miR-5698, hsa-miR-1260b, hsa-miR-941, hsa-miR-6890-3p, hsa-miR-4635, hsa-miR-8079, hsa-miR-548as-5p, hsa-miR-369-5p, hsa-miR-5047, hsa-miR-296-5p, hsa-miR-92a-1-5p, hsa-miR-6731-5p, hsa-miR-466, hsa-miR-26a-5p, hsa-miR-7977, hsa-miR-4535, hsa-miR-181d-5p, hsa-miR-299-3p,
hsa-miR-6893-5p, hsa-miR-30d-5p, hsa-miR-372-5p, hsa-miR-6778-5p, hsa-miR-4797-5p, hsa-miR-3927-5p, hsa-miR-3123, hsa-miR-6747-3p, hsa-miR-548w, hsa-miR-5003-3p, hsa-miR-2467-3p, hsa-miR-548s, hsa-miR-1276, hsa-miR-548b-5p, hsa-miR-548t-5p, hsa-miR-939-3p, hsa-miR-524-5p, hsa-miR-4491, hsa-miR-4328, hsa-miR-548bb-3p, hsa-miR-4465, hsa-miR-506-3p, hsa-miR-548ar-5p, hsa-miR-744-3p, hsa-miR-548n,
hsa-miR-6811-3p, hsa-miR-651-3p, hsa-miR-106a-5p, hsa-miR-101-3p, hsa-miR-4657, hsa-miR-548o-5p, hsa-miR-4719, hsa-miR-664a-3p, hsa-miR-513a-5p, hsa-miR-6749-3p, hsa-miR-8054, hsa-miR-6715b-3p, hsa-miR-6834-3p, hsa-let-7e-5p, hsa-miR-5193, hsa-miR-219b-3p, hsa-miR-3672, hsa-miR-129-5p, hsa-miR-373-5p, hsa-miR-3613-3p, hsa-miR-378a-5p, hsa-miR-4747-3p
